Organism: Schizosaccharomyces pombe
Source: Gene Ontology annotations
Aspect: cellular component
Evidence codes: EXP inferred from experiment; IBA biological aspect of ancestor; IC inferred by curator; IDA direct assay; IEA electronic annotation; IPI physical interaction; ISO sequence orthology; ISS sequence or structural similarity; NAS non-traceable author statement

Genes annotated directly (47):
- anp1 (mannan polymerase I complex subunit Anp1): located in, EXP PMID:16823372; IEA
- ccc2 (Cu(2+) transporting ATPase Ccc2): is active in, ISS
- cis4: is active in, IDA PMID:18199682
- cta5 (Ca(2+)/Mn(2+)-transporting P-type ATPase P5 type Cta5): located in, EXP PMID:19168988; IEA
- dsc2 (Dsc E3 ligase complex subunit Dsc2): is active in, IDA PMID:21504829 | located in, IEA
- dsc3 (protein dsc3): located in, EXP PMID:21504829; IEA
- dsc4 (DSC E3 ubiquitin ligase complex subunit Dsc4): located in, EXP PMID:16823372; IEA
- erd1 (EXS domain-containing protein): is active in, IDA PMID:33536395
- erg32 (C-5 sterol desaturase Erg32): located in, EXP PMID:16823372; IEA
- fur4: is active in, IDA PMID:26536126
- gda1 (guanosine diphosphatase): located in, EXP PMID:14612233; IEA
- gma12: is active in, IDA PMID:7522655; IBA | located in, IEA | part of, IDA PMID:7522655
- gms1: is active in, IDA PMID:11378902; EXP PMID:27587357; IBA | located in, IEA
- gpc1 (transporter): located in, EXP PMID:16823372; IEA
- hrf1 (COPII-coated vesicle-associated protein Hrf1): is active in, IBA | located in, ISS; IEA
- hut1 (UDP-galactose transporter HUT1): is active in, EXP PMID:27587357; IBA
- itr1 (myo-inositol transmembrane transporter Itr1): located in, EXP PMID:16823372; IEA
- ksh1 (protein ksh1): is active in, ISS | located in, IEA
- mnn9 (mannan polymerase complex subunit Mnn9): located in, EXP PMID:16823372; IEA
- mug64 (BAR domain-containing protein): is active in, ISO
- neo1 (flippase Neo1): located in, EXP PMID:16823372; IEA
- omh1: is active in, IDA PMID:19054127
- omh2 (alpha-1,2-mannosyltransferase Omh2): is active in, ISS PMID:19054127
- omh3 (alpha-1,2-mannosyltransferase Omh3): is active in, ISS PMID:19054127 | located in, IEA
- omh4 (alpha-1,2-mannosyltransferase Omh4): is active in, ISS PMID:19054127 | located in, IEA
- omh5: is active in, ISS PMID:19054127
- pcl1 (Fe(2+) transporter Pcl1): located in, EXP PMID:16823372; IEA
- pet1 (phosphoenolpyruvate transmembrane transporter Pet1): is active in, EXP PMID:27587357; IBA
- pet2 (triose phosphate transmembrane transporter): is active in, EXP PMID:27587357; IBA
- pet3 (phosphoenolpyruvate transmembrane transporter Pet3): is active in, EXP PMID:27587357; IBA
- pga3 (GPI-phospholipase A2 activity regulator): is active in, ISO; IBA
- pho843 (inorganic phosphate transporter): located in, EXP PMID:16823372; IEA
- pkd2: is active in, IDA PMID:15537393 | located in, IEA
- psd3 (phosphatidylserine decarboxylase Psd3): is active in, ISS | located in, IEA
- rbd2 (rhomboid protease Rbd2): is active in, EXP PMID:27655872 | located in, EXP PMID:16823372; IEA
- ryh1 (Rab family GTPase Ryh1): located in, EXP PMID:16483310; IEA
- sac11 (inositol polyphosphate phosphatase): is active in, ISO
- scp1 (Sre1 cleavage-activating protein Scap Scp1): located in, NAS PMID:15797383; IEA; ISS
- sre1 (transcription factor Sre1): located in, NAS PMID:15797383
- tlg1 (SNARE protein Tgl1): is active in, ISS
- tvp23 (putative transport protein Tvp23): is active in, IBA | located in, EXP PMID:16823372; IEA
- uso1: located in, IEA; ISS
- vrg4 (GDP-mannose transporter Vrg4): is active in, EXP PMID:27587357; IBA | located in, IEA
- vti1 (SNARE protein Vti1): is active in, ISO
- ypt1 (GTPase Ypt1): is active in, ISO | located in, ISS; IEA
- ypt3 (Rab11 family GTPase Ypt3): located in, EXP PMID:12181359; EXP PMID:16483310; IEA
- zrg17 (Zn(2+) transporter Zrg17): is active in, IPI with cis4 PMID:18199682

Genes annotated directly: located in, ISS; IEA (7):
- atg9 (autophagy-associated protein Atg9)
- cog4 (COG complex subunit Cog4)
- erv14 (cornichon family protein Erv14)
- lcb4 (sphinganine kinase)
- och1
- pis1 (CDP-diacylglycerol--inositol 3-phosphatidyltransferase)
- yos1 (transport protein Yos1)

Genes annotated directly: is active in, IBA (17):
- sec71 (Sec7 domain-containing protein sec71)
- vps45 (vacuolar sorting protein Vps45)
- emp46 (lectin family glycoprotein receptor)
- pmr1 (P-type calcium transport ATPase Pmr1)
- rgp1 (protein sat1)
- krp1 (kexin)
- sly1 (SNARE-binding protein Sly1)
- mug16 (UNC-50 family protein, implicated in vesicle-mediated transport)
- svp26 (protein SVP26)
- gmh4 (alpha-1,2-galactosyltransferase Gmh4)
- sec73 (guanyl-nucleotide exchange factor Sec73)
- rer1 (Rer1 family protein)
- SPOM_SPCC126.08C (lectin family glycoprotein receptor)
- syt22 (guanyl-nucleotide exchange factor)
- gmh5 (alpha-1,2-galactosyltransferase)
- yea4 (NST UDP-N-acetylglucosamine transporter)
- sec72 (Sec7 domain-containing protein sec72)

Genes annotated directly: located in, IEA (76):
- aat1 (amino acid permease)
- akr1 (palmitoyltransferase Akr1)
- arv1 (Arv1-like family protein Arv1)
- bet1 (SNARE protein Bet1)
- bos1 (SNARE protein Bos1)
- bxi1 (BAX inhibitor family protein Bxi1)
- cog1 (COG complex subunit Cog1)
- cog2 (COG complex subunit Cog2)
- cog3 (COG complex subunit Cog3)
- cog5 (COG complex subunit Cog5)
- cog6 (COG complex subunit Cog6)
- cog8 (COG complex subunit Cog8)
- cop1 (coatomer alpha subunit protein)
- dop1 (family protein DOPEY)
- dsc1 (ubiquitin-protein ligase E3)
- emp24 (COPII-coated vesicle-associated protein Emp24)
- emp70 (EMP70 family endosomal transport protein Emp70)
- erp5 (COPII-coated vesicle-associated protein Erp5/Erp6)
- erv25 (COPII-coated vesicle-associated protein Erv25)
- fet4 (iron/zinc ion transporter)
- fhn1 (eisosome assembly protein Fhn1)
- fsv1 (SNARE Stx8)
- gea1 (guanyl-nucleotide exchange factor)
- glo3 (ARF GTPase-activating protein)
- gms2 (NST UDP-galactose transporter)
- gpp74 (VPS74p family protein)
- grh1 (GRASP family protein)
- knh2 (conserved fungal cell surface protein, Kre9/Knh1 family, Knh2)
- lmb1
- lnp1 (protein lunapark)
- lsb6 (1-phosphatidylinositol 4-kinase Lsb6)
- pdi5 (protein disulfide isomerase)
- per1 (amino acid permease)
- pfa3 (palmitoyltransferase Pfa3)
- pun1 (SUR7 family protein)
- pvg2
- pvg5
- rbd4 (rhomboid family protease)
- ret3 (coatomer zeta subunit protein)
- ric1 (Rab-specific(Ryh1/Ypt6) Ric1-Rgp1 guanyl-nucleotide exchange factor subunit Ric1/Sat4)
- rnf13 (RING finger protein)
- sar1 (Arf family GTPase SAR1)
- sec2302 (COPII cargo receptor subunit Sec23b)
- sec231 (COPII cargo receptor subunit Sec23a)
- sec24 (coincidence detector Sec24/Sfb2 subunit)
- sec26 (coatomer beta subunit Sec26)
- sec27 (coatomer beta' subunit protein)
- sec28 (coatomer epsilon subunit protein)
- snx3 (sorting nexin Snx3)
- SPOM_SPAC15A10.06 (CPA1 sodium ion/proton antiporter)
- SPOM_SPAC1952.10C (uncharacterized protein)
- SPOM_SPAC23D3.13C (guanyl-nucleotide exchange factor)
- SPOM_SPAC23H3.04 (uncharacterized protein)
- SPOM_SPAC24H6.13 (Ca(2+) transporter)
- SPOM_SPAC56E4.07 (N-acetyltransferase)
- SPOM_SPAC607.07C (uncharacterized protein)
- SPOM_SPAC6F6.13C (uncharacterized protein)
- SPOM_SPAC869.03C (urea transporter)
- SPOM_SPBC119.16C (uncharacterized protein)
- SPOM_SPBC19C7.11 (ClC chloride channel)
- SPOM_SPBC36.11 (uncharacterized protein)
- SPOM_SPBC405.03C (transporter)
- SPOM_SPBC887.17 (transmembrane transporter)
- SPOM_SPCC1795.12C (uncharacterized protein)
- SPOM_SPCC320.08 (transporter)
- SPOM_SPCC338.18 (uncharacterized protein)
- SPOM_SPCC569.06 (uncharacterized protein)
- SPOM_SPCC61.04C (Rab GTPase-binding protein)
- SPOM_SPCC622.14 (GTPase-activating protein)
- thi7 (transporter Thi7)
- trp1322 (TRP-like ion channel protein)
- tts1 (tetra-spanning protein 1)
- vac7 (protein vac7)
- vac8 (protein Vac8)
- vps55 (protein Vps55)
- vps66 (acyltransferase)

Genes annotated directly: is active in, ISO | located in, IEA (4):
coy1, sft1, SPOM_SPBC1711.09C, sft2

Genes annotated directly: is active in, IBA | located in, IEA (14):
- erv41 (COPII-coated vesicle-associated protein Erv41)
- erv46 (COPII-coated vesicle-associated protein Erv46)
- gmh1 (alpha-1,2-galactosyltransferase Gmh1)
- gmh2 (alpha-1,2-galactosyltransferase Gmh2)
- gmh3 (alpha-1,2-galactosyltransferase Gmh3)
- gmh6 (alpha-1,2-galactosyltransferase)
- gos1 (SNARE protein Gos1)
- got1 (transport protein Got1)
- kei1 (inositol phoshorylceramide synthase regulatory subunit Kei1)
- sec21 (coatomer gamma subunit Sec21)
- sec22 (SNARE protein Sec22)
- sed5 (SNARE protein Sed5)
- SPOM_SPBC32F12.12C (TVP18p family protein)
- tvp15 (COPI-coated vesicle-associated protein)

Genes annotated directly: is active in, IC (5):
- aur1 (inositol phosphorylceramide synthase Aur1)
- dnf1 (P-type ATPase)
- sec17 (alpha SNAP)
- SPOM_SPAC26H5.07C (seven transmembrane receptor protein)
- SPOM_SPBC18A7.02C (seven transmembrane receptor-like protein)

Complexes and other annotated entities (1):
- SREBP-SCAP transcription regulator complex: located in, NAS PMID:15797383

GO term: Golgi membrane
The lipid bilayer surrounding any of the compartments of the Golgi apparatus.
Identifier: GO:0000139
Synonyms: Golgi apparatus membrane
Parent terms: is a bounding membrane of organelle; part of Golgi apparatus
Child terms with annotated genes: mannan polymerase complex (5)
